# Regulatory T(Treg) cell, Lymph

Organism: Mus musculus
Source: CellMarker 2.0
Tissue: Lymph
Condition: normal

Marker genes (4):
- Ctla4 (cytotoxic T-lymphocyte-associated protein 4): experiment (PMID 32703007)
- Foxp3 (forkhead box P3): experiment (PMID 32703007)
- Il10 (interleukin 10): experiment (PMID 32703007)
- Il2ra (interleukin 2 receptor, alpha chain): experiment (PMID 32703007)

Cell Ontology: CL:0000815
Papers: Pathogenic Autoimmunity in Atherosclerosis Evolves From Initially Protective Apolipoprotein B 100-Reactive CD4 + T-Regulatory Cells. Circulation 2020 (PMID 32703007)
